Organism: Homo sapiens
Source: Orphanet rare diseases and associated genes

Associated genes (1):
- GALM: disease-causing germline mutation(s), PMID:30451973

Disease: Galactose mutarotase deficiency
A rare genetic disorder of galactose metabolism characterized by persistent congenital galactosemia due to deficiency of the enzyme galactose mutarotase. Patients may present bilateral cataract, mild liver dysfunction/elevated AST, ALT/hepatomegaly and jaundice in the neonatal period.
Identifier: ORPHA:570422
Parent terms: is a Galactosemia
